# Golgi cisterna

Organism: Macaca mulatta
Source: Gene Ontology annotations
Aspect: cellular component
Evidence codes: IBA biological aspect of ancestor; IEA electronic annotation

Any of the thin, flattened membrane-bounded compartments that form the central portion of the Golgi complex.

Genes annotated directly (2):
- GOLGA5 (golgin A5): located in, IEA | is active in, IBA
- RAB34 (RAB34, member RAS oncogene family): is active in, IBA | located in, IEA

Genes annotated directly: located in, IEA (6):
GOLPH3, SORL1, GCNT1, LYSET, STX16, RAB30

Further genes annotated to more specific terms (76):
B4GALT4, UXS1, ST3GAL2, TMEM87A, NSG1, B4GALT5, TMEM59, ST3GAL3, LOC114679463, LOC716687, FUT8, A0A5F7ZJX0, LOC707197, CHPF2, B4GALT2, CHPF, GBF1, SLC30A5, GOLGA2, A0A5F7ZAX7, CSGALNACT2, SAR1B, LOC715898, LOC100430266, LOC720574,
TMEM115, ST6GAL1, SAR1A, CHSY1, SGMS1, A0A5F7ZUL7, LOC722582, GALNT1, RAB21, LOC706794, B3GALT6, LOC100427840, SCFD1, FUT7, MOB4, MAN2A1, GALNT2, SORT1, B4GALNT4, GAL3ST4, HACE1, B4GALT3, B4GALT1, GOLPH3L, YIPF2,
PSENEN, B4GALT7, LOC722977, LOC713596, ATP2C1, B4GALNT3, F7GDU5, B4GALT6, ST6GAL2, ST3GAL4, SMPD3, YIPF6, NECAB3, CSGALNACT1, CHSY3, FUT9, LOC698672, HSPE1, HID1, ST3GAL1, LOC695266, INPP5E, SLC30A7, GOSR1, GAL3ST3,
FUT1

Identifier: GO:0031985
Synonyms: Golgi apparatus cisterna
Parent terms: is a Golgi apparatus subcompartment; part of Golgi stack
Child terms with annotated genes: Golgi cis cisterna (21); Golgi trans cisterna (7); Golgi medial cisterna (8); Golgi cisterna membrane (66)
